Disease: Serous Cystadenoma
Species: Rattus norvegicus
Database: Rat Genome Database disease ontology annotations
Description: A cystic tumor of the ovary, containing thin, clear, yellow serous fluid and varying amounts of solid tissue, with a malignant potential several times greater than that of mucinous cystadenoma (CYSTADENOMA, MUCINOUS). It can be unilocular, parvilocular, or multilocular. It is often bilateral and papillary. The cysts may vary greatly in size. (Dorland, 27th ed; from Hughes, Obstetric-Gynecologic Terminology, 1972)
Identifier: DOID:9008844
Synonyms: Serous Cystadenomas
Parent terms: is a cystadenoma
Child terms with annotated genes: ovarian serous cystadenocarcinoma (11017)
Further genes annotated only to more specific terms: 11016
Evidence codes: ISO sequence orthology

Genes annotated directly (1):
- Daxx (death-domain associated protein): ISO PMID:23539629
